Organism: Homo sapiens
Source: Human Protein Atlas (part 1 of 2)

Genes (729):
- ABHD12B: (cell type enhanced, 31.3 nCPM)
- ABITRAM: (cell type enhanced, 63.0 nCPM)
- ACBD7 (acyl-CoA binding domain containing 7): (cell type enhanced, 12.9 nCPM)
- ACSBG1: (cell type enhanced, 41.3 nCPM)
- ACYP1: (cell type enhanced, 126.1 nCPM)
- ADAMTS14: (cell type enhanced, 9.7 nCPM)
- ADGB: (cell type enhanced, 690.9 nCPM)
- ADRB1: (cell type enhanced, 34.8 nCPM)
- AGBL4: (cell type enhanced, 2874.0 nCPM)
- AGR3: (cell type enhanced, 1172.5 nCPM)
- AK7: (cell type enhanced, 336.2 nCPM)
- AK8: (cell type enhanced, 323.5 nCPM)
- AK9: (cell type enhanced, 519.8 nCPM)
- ALCAM: (cell type enhanced, 1131.4 nCPM)
- ALDH1A1: (cell type enhanced, 714.3 nCPM)
- ALDH3B1: (cell type enhanced, 345.5 nCPM)
- ALMS1: (cell type enhanced, 258.5 nCPM)
- ALOX15: (cell type enhanced, 277.9 nCPM)
- ANGPTL5: (cell type enhanced, 11.0 nCPM)
- ANKDD1B: (cell type enhanced, 173.5 nCPM)
- ANKFN1: (cell type enhanced, 918.4 nCPM)
- ANKK1: (cell type enhanced, 11.2 nCPM)
- ANKMY1: (cell type enhanced, 332.1 nCPM)
- ANKRD42: (cell type enhanced, 107.3 nCPM)
- ANKRD65: (cell type enhanced, 60.2 nCPM)
- ANKRD66: (group enriched, 208.8 nCPM)
- ANKUB1 (ankyrin repeat and ubiquitin domain containing 1): (cell type enhanced, 450.4 nCPM)
- APOBEC4: (cell type enhanced, 65.2 nCPM)
- ARHGAP18: (cell type enhanced, 546.5 nCPM)
- ARHGAP39: (cell type enhanced, 134.8 nCPM)
- ARHGAP42 (Rho GTPase activating protein 42): (cell type enhanced, 393.2 nCPM)
- ARHGEF33: (cell type enhanced, 27.0 nCPM)
- ARHGEF38: (cell type enhanced, 208.5 nCPM)
- ARL3: (cell type enhanced, 306.0 nCPM)
- ARL6 (ARF like GTPase 6): (cell type enhanced, 136.1 nCPM)
- ARMC2: (cell type enhanced, 515.2 nCPM)
- ARMC3: (group enriched, 862.0 nCPM)
- ARMH1: (cell type enhanced, 239.3 nCPM)
- ARX: (cell type enhanced, 35.1 nCPM)
- ASB14: (cell type enhanced, 116.5 nCPM)
- ATP2C2: (cell type enhanced, 189.0 nCPM)
- B9D1: (cell type enhanced, 256.9 nCPM)
- B9D2: (cell type enhanced, 95.9 nCPM)
- BAIAP3 (BAI1 associated protein 3): (cell type enhanced, 58.7 nCPM)
- BBOF1: (cell type enhanced, 421.4 nCPM)
- BBS12: (cell type enhanced, 24.4 nCPM)
- BBS9: (cell type enhanced, 858.3 nCPM)
- BCAS3: (cell type enhanced, 1157.3 nCPM)
- BCO2 (beta-carotene oxygenase 2): (cell type enhanced, 129.7 nCPM)
- BEST4: (cell type enhanced, 66.8 nCPM)
- BMP3: (cell type enhanced, 18.7 nCPM)
- BRD3OS: (cell type enhanced, 46.5 nCPM)
- BTC: (cell type enhanced, 50.8 nCPM)
- BTG4: (cell type enhanced, 54.9 nCPM)
- C10orf67: (cell type enhanced, 166.1 nCPM)
- C10orf95: (cell type enhanced, 83.0 nCPM)
- C11orf16: (cell type enhanced, 240.4 nCPM)
- C11orf97: (group enriched, 381.0 nCPM)
- C12orf75: (cell type enhanced, 536.5 nCPM)
- C1orf141: (cell type enhanced, 85.1 nCPM)
- C1orf87: (group enriched, 303.9 nCPM)
- C1QTNF8 (C1q and TNF related 8): (cell type enhanced, 2.8 nCPM)
- C20orf96: (cell type enhanced, 198.7 nCPM)
- C21orf58: (cell type enhanced, 231.0 nCPM)
- C22orf15: (cell type enhanced, 114.2 nCPM)
- C6 (complement C6): (cell type enhanced, 205.7 nCPM)
- C6orf118: (cell type enhanced, 333.0 nCPM)
- C7orf57: (cell type enhanced, 225.2 nCPM)
- C7orf78: (cell type enhanced, 164.4 nCPM)
- C8orf34: (cell type enhanced, 961.8 nCPM)
- CABCOCO1: (cell type enhanced, 486.0 nCPM)
- CACNG4: (cell type enhanced, 39.4 nCPM)
- CACNG6: (group enriched, 46.3 nCPM)
- CALM1: (cell type enhanced, 2827.2 nCPM)
- CAPN9: (cell type enhanced, 37.3 nCPM)
- CAPS (calcyphosine): (group enriched, 3276.4 nCPM)
- CAPS2: (cell type enhanced, 207.7 nCPM)
- CAPSL: (cell type enhanced, 771.5 nCPM)
- CATIP: (group enriched, 113.4 nCPM)
- CATSPERD: (cell type enhanced, 249.1 nCPM)
- CBY1: (cell type enhanced, 116.4 nCPM)
- CC2D2A (coiled-coil and C2 domain containing 2A): (cell type enhanced, 344.1 nCPM)
- CCDC102A: (cell type enhanced, 25.1 nCPM)
- CCDC121 (coiled-coil domain containing 121): (cell type enhanced, 27.4 nCPM)
- CCDC138: (cell type enhanced, 259.9 nCPM)
- CCDC146: (cell type enhanced, 1054.6 nCPM)
- CCDC148: (cell type enhanced, 281.2 nCPM)
- CCDC157 (coiled-coil domain containing 157): (cell type enhanced, 84.5 nCPM)
- CCDC160: (cell type enhanced, 47.2 nCPM)
- CCDC17: (group enriched, 202.3 nCPM)
- CCDC170: (group enriched, 814.6 nCPM)
- CCDC175 (coiled-coil domain containing 175): (cell type enhanced, 56.8 nCPM)
- CCDC180: (cell type enhanced, 5.8 nCPM)
- CCDC181: (cell type enhanced, 173.0 nCPM)
- CCDC184: (cell type enhanced, 18.0 nCPM)
- CCDC190: (cell type enriched, 381.3 nCPM)
- CCDC191: (cell type enhanced, 264.4 nCPM)
- CCDC24: (cell type enhanced, 96.9 nCPM)
- CCDC30: (cell type enhanced, 702.0 nCPM)
- CCDC33: (cell type enhanced, 42.4 nCPM)
- CCDC40: (cell type enhanced, 301.7 nCPM)
- CCDC60: (cell type enhanced, 317.2 nCPM)
- CCDC69: (cell type enhanced, 106.6 nCPM)
- CCDC74A: (cell type enhanced, 202.0 nCPM)
- CCDC74B: (cell type enhanced, 121.5 nCPM)
- CCDC78: (group enriched, 426.0 nCPM)
- CCDC81: (cell type enhanced, 123.7 nCPM)
- CCDC88C: (cell type enhanced, 246.3 nCPM)
- CCN2: (cell type enhanced, 317.4 nCPM)
- CCP110: (cell type enhanced, 171.3 nCPM)
- CD164L2: (cell type enhanced, 153.8 nCPM)
- CD38 (CD38 molecule): (cell type enhanced, 168.1 nCPM)
- CDH26: (cell type enhanced, 75.3 nCPM)
- CDHR3: (cell type enhanced, 2226.8 nCPM)
- CDHR4: (group enriched, 253.0 nCPM)
- CDK20: (cell type enhanced, 18.7 nCPM)
- CDKL1: (cell type enhanced, 295.7 nCPM)
- CDS1: (cell type enhanced, 428.1 nCPM)
- CELSR1: (cell type enhanced, 255.3 nCPM)
- CENPM: (cell type enhanced, 87.3 nCPM)
- CEP126: (cell type enhanced, 802.5 nCPM)
- CEP128: (cell type enhanced, 222.7 nCPM)
- CEP162: (cell type enhanced, 154.5 nCPM)
- CEP19: (cell type enhanced, 38.2 nCPM)
- CEP83: (cell type enhanced, 360.2 nCPM)
- CEP97: (cell type enhanced, 92.3 nCPM)
- CERKL: (cell type enhanced, 168.4 nCPM)
- CES1: (cell type enhanced, 20.2 nCPM)
- CES4A: (cell type enhanced, 94.7 nCPM)
- CETN2: (group enriched, 1032.0 nCPM)
- CFAP100: (cell type enhanced, 280.2 nCPM)
- CFAP107: (cell type enhanced, 145.7 nCPM)
- CFAP119: (cell type enhanced, 96.4 nCPM)
- CFAP126: (group enriched, 388.2 nCPM)
- CFAP141: (group enriched, 157.3 nCPM)
- CFAP144: (cell type enhanced, 951.3 nCPM)
- CFAP157: (group enriched, 900.6 nCPM)
- CFAP20DC: (cell type enhanced, 126.1 nCPM)
- CFAP210: (group enriched, 679.8 nCPM)
- CFAP221: (cell type enhanced, 574.8 nCPM)
- CFAP251: (group enriched, 444.3 nCPM)
- CFAP263: (group enriched, 373.7 nCPM)
- CFAP276: (cell type enhanced, 1019.7 nCPM)
- CFAP298: (cell type enhanced, 134.5 nCPM)
- CFAP299: (cell type enhanced, 3061.6 nCPM)
- CFAP300: (group enriched, 339.7 nCPM)
- CFAP418 (cilia and flagella associated protein 418): (cell type enhanced, 25.8 nCPM)
- CFAP43 (cilia and flagella associated protein 43): (group enriched, 1174.3 nCPM)
- CFAP45: (cell type enhanced, 343.8 nCPM)
- CFAP46: (cell type enhanced, 430.3 nCPM)
- CFAP47: (cell type enhanced, 917.7 nCPM)
- CFAP52: (cell type enhanced, 504.6 nCPM)
- CFAP53: (group enriched, 538.9 nCPM)
- CFAP54: (cell type enhanced, 1426.3 nCPM)
- CFAP57: (cell type enhanced, 232.8 nCPM)
- CFAP58: (cell type enhanced, 171.4 nCPM)
- CFAP61: (cell type enhanced, 476.7 nCPM)
- CFAP65: (cell type enhanced, 182.4 nCPM)
- CFAP69: (cell type enhanced, 394.9 nCPM)
- CFAP70: (cell type enhanced, 673.2 nCPM)
- CFAP73: (group enriched, 555.9 nCPM)
- CFAP74 (cilia and flagella associated protein 74): (cell type enhanced, 185.6 nCPM)
- CFAP77: (cell type enhanced, 350.7 nCPM)
- CFAP90: (group enriched, 770.6 nCPM)
- CFAP92: (cell type enhanced, 90.2 nCPM)
- CFAP95: (cell type enhanced, 505.2 nCPM)
- CFAP96: (group enriched, 511.9 nCPM)
- CFAP97D2: (cell type enhanced, 96.6 nCPM)
- CFAP99: (cell type enhanced, 67.4 nCPM)
- CGN: (cell type enhanced, 98.5 nCPM)
- CHD9NB: (cell type enhanced, 603.3 nCPM)
- CHRNA9: (cell type enhanced, 1.2 nCPM)
- CHST6: (cell type enhanced, 77.0 nCPM)
- CHST9: (cell type enhanced, 1789.2 nCPM)
- CIB1 (calcium and integrin binding 1): (cell type enhanced, 963.3 nCPM)
- CIBAR2: (cell type enhanced, 619.7 nCPM)
- CIMAP1B (ciliary microtubule associated protein 1B): (group enriched, 774.0 nCPM)
- CIMAP3: (cell type enhanced, 949.1 nCPM)
- CIMIP1: (cell type enhanced, 2028.9 nCPM)
- CIMIP2B: (cell type enhanced, 111.7 nCPM)
- CIMIP5: (cell type enhanced, 138.0 nCPM)
- CIPC: (cell type enhanced, 2.7 nCPM)
- CLBA1: (cell type enhanced, 44.4 nCPM)
- CLDN16: (cell type enhanced, 99.2 nCPM)
- CLDN8 (claudin 8): (cell type enhanced, 47.4 nCPM)
- CLDN9: (cell type enhanced, 11.9 nCPM)
- CLEC19A: (cell type enhanced, 81.0 nCPM)
- CLHC1: (cell type enhanced, 138.2 nCPM)
- CLXN: (group enriched, 517.7 nCPM)
- CMPK2: (cell type enhanced, 21.6 nCPM)
- CNIH2 (cornichon family AMPA receptor auxiliary protein 2): (cell type enhanced, 31.8 nCPM)
- CNTD1: (cell type enhanced, 50.6 nCPM)
- CNTRL: (cell type enhanced, 315.6 nCPM)
- COL21A1: (cell type enhanced, 291.9 nCPM)
- COL28A1: (cell type enhanced, 208.2 nCPM)
- COPRS: (cell type enhanced, 229.5 nCPM)
- COQ4: (cell type enhanced, 213.7 nCPM)
- CPLANE1: (cell type enhanced, 349.6 nCPM)
- CPLANE2: (cell type enhanced, 9.8 nCPM)
- CRACDL: (cell type enhanced, 298.4 nCPM)
- CROCC: (cell type enhanced, 240.2 nCPM)
- CROCC2: (cell type enhanced, 203.4 nCPM)
- CSPP1: (cell type enhanced, 563.4 nCPM)
- CSTPP1: (cell type enhanced, 554.5 nCPM)
- CTF1: (cell type enhanced, 18.9 nCPM)
- CTXN1: (cell type enhanced, 230.4 nCPM)
- CWH43 (cell wall biogenesis 43 C-terminal homolog): (cell type enhanced, 51.7 nCPM)
- CYB561: (cell type enhanced, 152.8 nCPM)
- CYGB: (cell type enhanced, 51.1 nCPM)
- CYP4B1: (cell type enhanced, 764.7 nCPM)
- CYP4X1: (cell type enhanced, 105.1 nCPM)
- DAW1: (group enriched, 225.2 nCPM)
- DCDC1 (doublecortin domain containing 1): (cell type enhanced, 1301.0 nCPM)
- DCDC2B: (group enriched, 152.0 nCPM)
- DEFB124: (cell type enhanced, 8.0 nCPM)
- DEGS2 (delta 4-desaturase, sphingolipid 2): (cell type enhanced, 138.3 nCPM)
- DENND6B (DENN domain containing 6B): (cell type enhanced, 180.8 nCPM)
- DEUP1: (cell type enhanced, 61.9 nCPM)
- DGKH: (cell type enhanced, 453.4 nCPM)
- DHRS9: (cell type enhanced, 115.8 nCPM)
- DIXDC1 (DIX domain containing 1): (cell type enhanced, 295.9 nCPM)
- DLEC1 (DLEC1 cilia and flagella associated protein): (group enriched, 210.4 nCPM)
- DNAAF1 (dynein axonemal assembly factor 1): (cell type enhanced, 768.5 nCPM)
- DNAAF10 (dynein axonemal assembly factor 10): (cell type enhanced, 68.4 nCPM)
- DNAAF11: (cell type enhanced, 397.1 nCPM)
- DNAAF3: (cell type enhanced, 50.7 nCPM)
- DNAAF6: (cell type enhanced, 150.0 nCPM)
- DNAAF8: (cell type enhanced, 68.4 nCPM)
- DNAH1: (cell type enhanced, 101.1 nCPM)
- DNAH10: (group enriched, 227.4 nCPM)
- DNAH11 (dynein axonemal heavy chain 11): (group enriched, 1700.4 nCPM)
- DNAH12: (cell type enhanced, 2668.6 nCPM)
- DNAH2: (cell type enhanced, 255.2 nCPM)
- DNAH3: (cell type enhanced, 900.1 nCPM)
- DNAH5: (cell type enhanced, 1951.6 nCPM)
- DNAH6: (cell type enhanced, 1137.5 nCPM)
- DNAH7: (cell type enhanced, 1361.5 nCPM)
- DNAH9: (cell type enhanced, 1781.6 nCPM)
- DNAI1: (cell type enhanced, 495.3 nCPM)
- DNAI2: (group enriched, 480.2 nCPM)
- DNAI3: (cell type enhanced, 285.8 nCPM)
- DNAI4 (dynein axonemal intermediate chain 4): (cell type enhanced, 665.5 nCPM)
- DNAI7: (cell type enhanced, 503.6 nCPM)
- DNAJA4: (cell type enhanced, 267.6 nCPM)
- DNAJB13: (cell type enhanced, 137.4 nCPM)
- DNAL1: (cell type enhanced, 231.7 nCPM)
- DNALI1: (cell type enhanced, 447.7 nCPM)
- DNPH1 (2'-deoxynucleoside 5'-phosphate N-hydrolase 1): (cell type enhanced, 295.6 nCPM)
- DOC2A: (group enriched, 146.1 nCPM)
- DPCD: (cell type enhanced, 316.5 nCPM)
- DRC1: (cell type enhanced, 383.6 nCPM)
- DRC10: (cell type enhanced, 179.1 nCPM)
- DRC11: (cell type enhanced, 282.3 nCPM)
- DRC12: (group enriched, 256.8 nCPM)
- DRC2: (cell type enhanced, 189.8 nCPM)
- DRC3: (cell type enhanced, 459.3 nCPM)
- DRC4: (cell type enhanced, 124.9 nCPM)
- DRC7: (group enriched, 138.3 nCPM)
- DRC8: (cell type enhanced, 700.7 nCPM)
- DRC9: (cell type enhanced, 426.4 nCPM)
- DTHD1: (cell type enhanced, 978.6 nCPM)
- DUSP18: (cell type enhanced, 173.2 nCPM)
- DUSP19: (cell type enhanced, 26.9 nCPM)
- DYDC2 (DPY30 domain containing 2): (cell type enhanced, 261.3 nCPM)
- DYNC2H1: (cell type enhanced, 952.2 nCPM)
- DYNC2I1: (cell type enhanced, 501.8 nCPM)
- DYNC2I2: (cell type enhanced, 195.9 nCPM)
- DYNC2LI1: (cell type enhanced, 225.1 nCPM)
- DYNLL1: (cell type enhanced, 2307.5 nCPM)
- DYNLRB2: (group enriched, 729.2 nCPM)
- DYNLT1: (cell type enhanced, 753.2 nCPM)
- DYNLT2B: (group enriched, 338.8 nCPM)
- DYNLT4: (group enriched, 217.2 nCPM)
- DYNLT5 (dynein light chain Tctex-type family member 5): (cell type enhanced, 278.8 nCPM)
- DZANK1: (cell type enhanced, 195.3 nCPM)
- DZIP1L: (cell type enhanced, 209.8 nCPM)
- DZIP3: (cell type enhanced, 412.7 nCPM)
- ECI2: (cell type enhanced, 205.2 nCPM)
- ECRG4: (cell type enhanced, 590.0 nCPM)
- ECT2L: (cell type enhanced, 568.6 nCPM)
- EFCAB10: (cell type enhanced, 236.3 nCPM)
- EFCAB12 (EF-hand calcium binding domain 12): (cell type enhanced, 91.9 nCPM)
- EFCAB6: (cell type enhanced, 516.7 nCPM)
- EFHB: (cell type enhanced, 152.2 nCPM)
- EFHC1: (cell type enhanced, 663.6 nCPM)
- EFHC2: (cell type enhanced, 296.5 nCPM)
- EFNB3: (cell type enhanced, 24.4 nCPM)
- EGLN3: (cell type enhanced, 239.1 nCPM)
- EID2B: (cell type enhanced, 23.8 nCPM)
- ENDOG: (cell type enhanced, 266.9 nCPM)
- ENKD1: (cell type enhanced, 81.7 nCPM)
- ENKUR (enkurin, TRPC channel interacting protein): (cell type enhanced, 386.8 nCPM)
- ENO4: (cell type enhanced, 104.9 nCPM)
- ENSG00000249773: (cell type enhanced, 9.0 nCPM)
- ENSG00000251569: (cell type enhanced, 1.8 nCPM)
- ENSG00000285130: (cell type enhanced, 59.5 nCPM)
- ENSG00000285585: (cell type enhanced, 19.9 nCPM)
- ENSG00000286022: (cell type enhanced, 35.2 nCPM)
- EPB41L4B: (cell type enhanced, 148.6 nCPM)
- EPHX1: (cell type enhanced, 325.9 nCPM)
- EPPIN-WFDC6: (group enriched, 12.4 nCPM)
- ERICH3: (cell type enhanced, 984.9 nCPM)
- ERICH5: (cell type enhanced, 91.6 nCPM)
- EVA1C: (cell type enhanced, 420.4 nCPM)
- EYA1: (cell type enhanced, 443.2 nCPM)
- FAIM (Fas apoptotic inhibitory molecule): (cell type enhanced, 138.7 nCPM)
- FAM149A: (cell type enhanced, 146.2 nCPM)
- FAM161A: (cell type enhanced, 107.6 nCPM)
- FAM174A: (cell type enhanced, 305.9 nCPM)
- FAM184A: (cell type enhanced, 225.1 nCPM)
- FAM216B: (cell type enhanced, 408.6 nCPM)
- FAM227A: (cell type enhanced, 363.7 nCPM)
- FAM47E-STBD1: (cell type enhanced, 14.8 nCPM)
- FAM81A: (cell type enhanced, 122.1 nCPM)
- FAM81B: (cell type enhanced, 395.5 nCPM)
- FANK1: (cell type enhanced, 685.5 nCPM)
- FBXL13: (cell type enhanced, 467.8 nCPM)
- FBXL2: (cell type enhanced, 331.4 nCPM)
- FBXO15: (cell type enhanced, 143.7 nCPM)
- FBXO36: (cell type enhanced, 172.4 nCPM)
- FBXW10: (cell type enhanced, 9.1 nCPM)
- FBXW9: (cell type enhanced, 77.1 nCPM)
- FDXR: (cell type enhanced, 83.7 nCPM)
- FER1L5: (cell type enhanced, 18.7 nCPM)
- FGF14 (fibroblast growth factor 14): (cell type enhanced, 854.5 nCPM)
- FHAD1 (forkhead associated phosphopeptide binding domain 1): (cell type enhanced, 681.4 nCPM)
- FILIP1: (cell type enhanced, 213.5 nCPM)
- FLACC1: (cell type enhanced, 146.9 nCPM)
- FOXA1: (cell type enhanced, 120.2 nCPM)
- FOXJ1: (cell type enhanced, 276.1 nCPM)
- FOXP2: (cell type enhanced, 747.7 nCPM)
- FRMPD2: (cell type enhanced, 231.9 nCPM)
- FTO: (cell type enhanced, 2047.8 nCPM)
- FYB2: (cell type enhanced, 372.6 nCPM)
- GALNS (galactosamine (N-acetyl)-6-sulfatase): (cell type enhanced, 85.2 nCPM)
- GAS2L2: (group enriched, 54.9 nCPM)
- GCLC: (cell type enhanced, 305.6 nCPM)
- GIPR: (cell type enhanced, 120.1 nCPM)
- GJB7 (gap junction protein beta 7): (cell type enhanced, 21.1 nCPM)
- GLB1L: (cell type enhanced, 44.7 nCPM)
- GLB1L2: (cell type enhanced, 25.9 nCPM)
- GNA14: (cell type enhanced, 657.0 nCPM)
- GPC3: (cell type enhanced, 195.7 nCPM)
- GPR162: (cell type enhanced, 114.0 nCPM)
- GRAMD2A: (cell type enhanced, 48.4 nCPM)
- GRHL2: (cell type enhanced, 321.0 nCPM)
- GRIN3B (glutamate ionotropic receptor NMDA type subunit 3B): (cell type enhanced, 110.5 nCPM)
- GRM7: (cell type enhanced, 276.1 nCPM)
- GSTA1: (cell type enhanced, 864.5 nCPM)
- GSTA2: (cell type enhanced, 711.2 nCPM)
- GSTA3: (cell type enhanced, 76.4 nCPM)
- GSTP1: (cell type enhanced, 4104.7 nCPM)
- HACD4: (cell type enhanced, 106.9 nCPM)
- HAGHL: (cell type enhanced, 119.6 nCPM)
- HHLA2: (group enriched, 234.1 nCPM)
- HMGN3: (cell type enhanced, 1038.7 nCPM)
- HOATZ: (group enriched, 1027.8 nCPM)
- HRK: (cell type enhanced, 28.9 nCPM)
- HSD11B1L: (cell type enhanced, 11.7 nCPM)
- HSD17B13: (cell type enhanced, 28.0 nCPM)
- HSPBP1: (cell type enhanced, 144.7 nCPM)
- HYDIN: (group enriched, 1047.6 nCPM)
- IBSP: (cell type enhanced, 1.2 nCPM)
- ICAM5: (cell type enhanced, 12.5 nCPM)
- IFT140: (cell type enhanced, 144.6 nCPM)
- IFT172: (cell type enhanced, 290.5 nCPM)

Gene class: Elevated expression in Respiratory ciliated cells (cell type)
